# Thromboembolism

Organism: Homo sapiens
Source: Rat Genome Database disease ontology annotations
Evidence codes: EXP inferred from experiment; IAGP association of genotype and phenotype; IDA direct assay; IEP expression pattern; IMP mutant phenotype; ISO sequence orthology

Obstruction of a blood vessel (embolism) by a blood clot (THROMBUS) in the blood stream.

Genes annotated directly (21):
- GAS6 (growth arrest specific 6): EXP from CTD PMID:16564713
- MERTK (MER proto-oncogene, tyrosine kinase): EXP from CTD PMID:17047157
- PLAT (plasminogen activator, tissue type): EXP from CTD PMID:8451030
- PROZ (protein Z, vitamin K dependent plasma glycoprotein): IDA PMID:12970515; IEP PMID:12297123
- F5 (coagulation factor V): EXP from CTD PMID:14693181; IAGP PMID:11471205; IAGP from ClinVar PMID:19486170; 2 more
- GP1BB (glycoprotein Ib platelet subunit beta): ISO PMID:17095718
- F2 (coagulation factor II, thrombin): EXP from CTD PMID:14693181; IAGP PMID:11471205; IAGP PMID:21955693; 1 more
- THBD (thrombomodulin): treatment, IDA PMID:24098750
- CPB2 (carboxypeptidase B2): IEP PMID:14739223
- F3 (coagulation factor III, tissue factor): IDA PMID:24402608
- GSN (gelsolin): ameliorates, IMP PMID:31002695
- F12 (coagulation factor XII): EXP from CTD PMID:16009717; IDA PMID:16009717; ISO PMID:16009717
- PROC (protein C, inactivator of coagulation factors Va and VIIIa): EXP from CTD PMID:8052960; IAGP PMID:12067914; IAGP from ClinVar PMID:1868249; 1 more
- PROS1 (protein S): EXP from CTD PMID:8052960; IAGP from ClinVar PMID:25741868
- JAK2 (Janus kinase 2): EXP from CTD PMID:19636672
- NOS3 (nitric oxide synthase 3): susceptibility, IAGP PMID:10531147
- F7 (coagulation factor VII): EXP from CTD PMID:20172985
- LPA (lipoprotein(a)): EXP from CTD PMID:9164807
- F8 (coagulation factor VIII): IDA PMID:15634269
- PLAU (plasminogen activator, urokinase): EXP from CTD PMID:3718210
- FGG (fibrinogen gamma chain): IAGP from ClinVar PMID:25741868

Further genes annotated to more specific terms (33):
TNF, ITGA2B, CD46, HMOX1, ACE, F9, SERPINC1, SERPIND1, SERPINE1, ABO, FBN2, STXBP2, KIF11, MT-CO3, FTO, TLR2, KNG1, B3GAT2, GP6, MT-ND4, MT-RNR1, ZFPM2, TFPI, KLKB1, GPX3,
SELP, VWF, MTHFR, ITGB3, KL, HABP2, LTC4S, FGA

Identifier: DOID:9003121
Synonyms: Thromboembolisms
Parent terms: is a Embolism and Thrombosis
Child terms with annotated genes: Venous Thromboembolism (29); Intracranial Embolism and Thrombosis (24)
